Signature: Breast_Li01_11genes_down_MCF7_MnSOD
Species: Homo sapiens
Database: GeneSigDB
Description: Table 2. Down-regulated Genes In MCF-7 Cells Overexpressing MnSOD Results represent the average of two separate microarray hybridizations and values less than 2-fold are not shown.  **No signal was detected in the MnSOD transfectants.
Tissue: Breast
Study organism: Human
Platform: Clontech_Atlas_13K
Source paper: PMID 11165872, Table21

Genes (11):
ADAM17, CCND1, CDK10, FGF8, FLT1, IGFBP2, IL1B, KRT8, RFC3, TNFRSF25, TRIP6
